Organism: Schizosaccharomyces pombe
Source: Gene Ontology annotations
Aspect: molecular function
Evidence codes: EXP inferred from experiment; IBA biological aspect of ancestor; IGI genetic interaction; IMP mutant phenotype; ISO sequence orthology

Genes annotated directly (8):
- ekc1: enables, IMP (has input ppe1) PMID:12773390
- pab1: enables, EXP (has input ppa2; part of negative regulation of transcription by RNA polymerase II; part of negative regulation of conjugation with cellular fusion) PMID:29079657
- par1: enables, EXP (has input ppa2; part of meiotic centromeric cohesion protection in anaphase I) PMID:20383139; EXP (happens during meiotic anaphase I; has input ppa2; part of meiotic centromeric cohesion protection in anaphase I) PMID:33888556; IBA
- par2: enables, IBA
- psy2: enables, EXP (has input pph3; part of negative regulation of sister chromatid cohesion) PMID:28438891; IBA
- sds22: enables, IGI with dis2 PMID:1846086
- tfg1 (transcription factor TFIIF complex alpha subunit Tfg1): enables, ISO
- tip41: enables, IBA

Further genes annotated to more specific terms (2):
ypa1, ypa2

GO term: protein phosphatase activator activity
Binds to and increases the activity of a protein phosphatase.
Identifier: GO:0072542
Parent terms: is a phosphatase activator activity; is a protein phosphatase regulator activity
Child terms with annotated genes: protein tyrosine phosphatase activator activity (2)
